Organism: Caenorhabditis elegans
Source: WormEnrichr library Phenotypes WormBase 2018
Set type: genes associated with a phenotype

Genes (15):
arx-1, cdk-1, ceh-43, div-1, dsh-2, gsk-3, let-526, mbk-2, mes-1, mex-1, mig-5, pie-1, pos-1, sdn-1, src-1

Gene set: division axis defective WBPhenotype:0001133
